# PD226819

Organism: Homo sapiens
Source: Probes & Drugs

Targets (10):
- ALDH1A1 (aldehyde dehydrogenase 1 family member A1): biochemical pActivity 4.9
- FBXO3 (F-box protein 3): biochemical pActivity 5.35
- FFP: biochemical pActivity 4.7
- KDM4E (lysine demethylase 4E): biochemical pActivity 4.75
- KMT2A (lysine methyltransferase 2A): biochemical pActivity 5.2
- MAPT (microtubule associated protein tau): biochemical pActivity 4.6
- MEN1 (menin 1): biochemical pActivity 4.8
- POLB (DNA polymerase beta): biochemical pActivity 4.4
- RGS12 (regulator of G protein signaling 12): biochemical pActivity 5.4
- USP2 (ubiquitin specific peptidase 2): biochemical pActivity 5.3
